# Monocyte, Bone marrow, Multiple Myeloma

Organism: Homo sapiens
Source: CellMarker 2.0
Tissue: Bone marrow
Condition: Multiple Myeloma

Marker genes (3):
- CD14 (CD14 molecule): experiment (PMID 35297204)
- LYZ (lysozyme): experiment (PMID 35297204)
- FCGR3A (Fc gamma receptor IIIa): experiment (PMID 35297204)

Cell Ontology: CL:0000576
Papers: Single-cell RNA-seq reveals clonal diversity and prognostic genes of relapsed multiple myeloma. Clinical and translational medicine 2022 (PMID 35297204)
